GO0051092 positive regulation of nf kappab transcription factor activity
Mus musculus, miEAA, miRWalk GO mature

microRNAs (35):
mmu-let-7b mmu-let-7b-5p mmu-let-7e mmu-let-7e-5p mmu-miR-122-5p mmu-miR-124-3p mmu-miR-125b-5p mmu-miR-136-5p mmu-miR-146a-5p mmu-miR-148a-3p mmu-miR-148b-3p mmu-miR-149-5p mmu-miR-152-3p mmu-miR-155-5p mmu-miR-15a-5p mmu-miR-17-5p mmu-miR-181a-5p mmu-miR-223-3p mmu-miR-297a-5p mmu-miR-298-5p mmu-miR-301b-3p mmu-miR-30e-5p mmu-miR-324-3p mmu-miR-340-5p mmu-miR-34b-5p
mmu-miR-351-5p mmu-miR-362-5p mmu-miR-375-3p mmu-miR-425-5p mmu-mir-483 mmu-miR-503-5p mmu-miR-541-5p mmu-miR-758-3p mmu-miR-7b-5p mmu-miR-9-5p
